Frizzled-10 (FZD10)
Therapeutic Target Database, clinical trial target

Gene: FZD10
Synonyms: Fz-10; hFz10; FzE7; DE   AltName: CD_antigen=CD350
Function: Receptor for Wnt proteins. Functions in the canonical Wnt/beta-catenin signaling pathway (By similarity). The canonical Wnt/beta-catenin signaling pathway leads to the activation of disheveled proteins, inhibition of GSK-3 kinase, nuclear accumulation of beta-catenin and activation of Wnt target genes. A second signaling pathway involving PKC and calcium fluxes has been seen for some family members, but it is not yet clear if it represents a distinct pathway or if it can be integrated in the canonical pathway, as PKC seems to be required for Wnt-mediated inactivation of GSK-3 kinase. Both pathways seem to involve interactions with G-proteins. May be involved in transduction and intercellular transmission of polarity information during tissue morphogenesis and/or in differentiated tissues (Probable).

Drugs by highest clinical status
Phase 1: OTSA-101-DTPA-90Y
